Organism: Homo sapiens
Source: ChEA3 tissue library, urinary
Content: genes co-expressed with the factor in samples of this tissue

Co-expressed genes (300):
SAG, ZKSCAN3, HNRNPA1P54, AP4S1, RP11-307A17.2, C2orf81, NPFFR1, ZNF793, PCDHA9, OR7D2, CFAP97D1, ZNF674, ZBTB8B, KIR3DX1, FAM221A, CTCFL, ZNF556, ZNF774, GPR82, SLC26A8, TMEM236, ORC4, KCNB1, BLOC1S6, L2HGDH,
PXMP4, OPRD1, RP11-111M22.2, SV2C, CFAP107, NOS2P3, ZNF506, RAD51D, STRC, SPP2, MTO1, ZNF665, ZNF470, LRTOMT, ZNF490, TCF23, GALR1, GNRHR2, KCNA7, CA5B, FAM9C, RILPL2, HELB, CASP16P, RP11-169L17.3,
BNIP3P28, C5AR2, TMEM239, RP11-10O17.1, MYCBPAP, TMEM182, ZNF273, RP11-586D19.1, SLC27A5, FTO, MEFV, SVOP, C4orf36, MYH7B, CEP43, SLC24A4, CYSLTR1, FAM186A, PAAF1, CRX, ZNF26, PRLHR, ZNF788P, LGI1, SPN,
C12orf76, ZNF843, PCDHGA8, NIBAN3, XPNPEP3, RBM22P2, FAM9B, OR51E2, PLEKHD1, WTIP, TCEANC2, ZNF891, CTD-2521M24.4, CTB-134H23.3, KIF6, ADGRD2, SCAI, NLRP12, HINFP, SLC25A45, WDR31, LPO, ZNF726, CCDC38, ARL11,
RP1-34L19.1, SLC25A16, RP5-1000K24.2, NEDD4, OLA1P3, RP11-74M13.4, CTC-539A10.7, DCDC1, ZNF429, SNX29P2, BCAS4, ZNF765, USP8, RP11-286N22.8, TERB1, DNAL1, AGBL1, ZBTB3, AGBL2, LRRC74B, TAF8, RP11-566K19.12, CLN5, PARP15, SLC4A8,
CSF2RA, NWD1, FBXO48, ZNF844, HAMP, GRM6, TOGARAM2, TLCD2, CHST6, DRAXIN, MS4A10, HERC4, ZNF568, RP11-266L9.1, EYS, BEND2, CRYBB2P1, RNF115, OR7E94P, RPS6KA5, METTL21A, TTC16, CDKL5, MPV17L, SLC19A4P,
USHBP1, FRRS1L, HYKK, ZNF70, PRSS40A, RP4-701O16.5, EFCAB11, CFAP54, KLHL33, FAM227A, RP11-809N15.3, IHO1, ZC3H12D, RP11-44F14.1, LRRD1, KIAA2012, MOGAT3, IARS2P1, CELP, GOSR1, ZNF549, PABIR3, C1orf141, GFOD2, RP11-15G8.1,
ELOCP33, SOD2, KRT42P, MLANA, GPALPP1, MRPS17P1, HOATZ, DNAAF1, CEACAM8, GK5, NANOGP1, ZBTB25, TMEM45A, SSTR2, CYP1A2, OTUD6A, SEPTIN14, ZNF169, POU5F1B, KLRD1, PCDHB1, DAND5, CTRC, XAGE5, IL12RB1,
COL20A1, NIM1K, RNF222, MORN3, CA6, BCL2L14, CACNG8, LY9, RASGRP3, GRAMD4P3, CCDC73, CIBAR1P2, XKR4, AACS, RP11-270M14.1, RP11-805L22.2, CYP2B7P, CYB5R5, KIAA1328, CIMIP5, ATP1B4, PNLIPRP1, MTND2P12, SLC13A5, RP11-386I23.1,
PDE6A, AL354828.1, CTD-3006G17.2, TBC1D27P, CATSPER2, WHAMMP2, BRDT, RP11-77H9.1, HCN1, AK9, PCDHA4, DELEC1, KLHL6, DMBT1L1, ACBD7, PRR19, TSLIG3C, ATP1A4, GABRG3, DHODH, CNKSR3, USP29, CCDC122, PTGES3L, P2RX5-TAX1BP3,
CHRNB4, ZNF383, CNR2, LDHBP1, RP11-570L14.1, GOLGA6L22, ZNF675, CCDC27, NOS1, ASB18, FCRL2, IZUMO2, CLN3, SLC35A3, CCL16, ATCAY, CDHR4, CTD-2554C21.2, GFI1B, WDPCP, MPLKIP, KCTD19, ZNF829, RILPL1, TRPC5,
FUT2, RPLP0P2, MOBP, LYRM7, CTD-2206N4.4, GSG1, MYT1L, KCNE4, MGAT4C, ZNF431, GPR26, RNFT2, ZNF382, AGO3, MYLK3, CD300LG, SLC60A2, DNAAF6, CORIN, TMEM212, SLC6A4, CHST12, CCDC125, ELMOD3, NLRP8

Transcription factor: ZNF347 (zinc finger protein 347)
